Organism: Homo sapiens
Source: LncTarD

Positively regulated targets (1):
- MYH9 (myosin heavy chain 9): Vitreoretinopathy, interact with protein, epithelial to mesenchymal transition(+); PMID 33664479

Regulator (lncRNA or gene): ERLR (long independently transcribed non-coding RNA 1705)
